Organism: Homo sapiens
Source: Probes & Drugs

Targets (7):
- TBXAS1 (thromboxane A synthase 1): biochemical pActivity 5.89
- PTGER3 (prostaglandin E receptor 3): biochemical pActivity 9.85
- PTGFR (prostaglandin F receptor): biochemical pActivity 6.29
- PTGER2 (prostaglandin E receptor 2): biochemical pActivity 6.01
- SLCO2A1 (solute carrier organic anion transporter family member 2A1): biochemical pActivity 6.46
- PTGER4 (prostaglandin E receptor 4): biochemical pActivity 8.0
- PTGER1 (prostaglandin E receptor 1): biochemical pActivity 6.38

Compound: M&B-28767
